Gene set: Cefalotin
Species: Homo sapiens
Database: Harmonizome dataset DrugBank Drug Targets
Description: A semisynthetic, first-generation cephalosporin antibiotic with acetoxymethyl and (2-thienylacetyl)nitrilo moieties at positions 3 and 7, respectively, of the core structure. Administered parenterally during surgery and to treat a wide spectrum of blood infections. (Chemical Entities of Biological Interest Ontology, CHEBI_124991)
Link: http://www.drugbank.ca/drugs/DB00456
Set type: drug
Association: protein-drug associations by manual literature curation
Measurement: association by literature curation

Genes (8):
ALB SLC15A1 SLC15A2 SLC22A11 SLC22A5 SLC22A6 SLC22A7 SLC22A8
